Organism: Mus musculus
Source: singleCellBase
Tissue: Adipose

Markers, PMID 32755590 (4):
Stmn1, Plp1, Ncmap, Drp2

Cell type: Schwann cells, Adipose
Papers: Single-Cell RNA Profiling Reveals Adipocyte to Macrophage Signaling Sufficient to Enhance Thermogenesis
